Organism: Dictyostelium discoideum
Source: Gene Ontology annotations
Aspect: molecular function
Evidence codes: IBA biological aspect of ancestor; IEA electronic annotation; ISS sequence or structural similarity

Genes annotated directly (2):
- aif (apoptosis inducing factor): enables, ISS; IBA
- pyroxd1 (pyridine nucleotide-disulfide oxidoreductase domain-containing protein 1): enables, ISS; IEA

GO term: NAD(P)H oxidase H2O2-forming activity
Catalysis of the reaction: NAD(P)H + H+ + O2 = NAD(P)+ + H2O2.
Identifier: GO:0016174
Parent terms: is a oxidoreductase activity, acting on NAD(P)H, oxygen as acceptor
